Organism: Homo sapiens
Source: ChEA3 tissue library, pancreas
Content: genes co-expressed with the factor in samples of this tissue

Co-expressed genes (300):
SOS1, PUM2, PRPF8, KDM1B, BICRAL, AKAP11, MSL2, SMG7, SIK3, WNK1, ARCN1, AFF1, TAB2, HTATSF1, GSK3B, NR2C2, NCOA6, ASXL2, IDS, RIMOC1, PAPOLA, MED14, OTUD4, AFF4, ARHGEF12,
USP34, SYNJ1, LATS1, PDS5B, BCOR, BRPF3, CASC3, MDC1, PTPN11, USP7, BRAF, SEC24B, CUL3, WAC, FOXJ3, TAOK1, UBP1, AP3M1, FAM120B, YLPM1, PIGCP1, PTBP3, STXBP1, ENAM, RNF38,
LSM14A, AP1G1, MRTFB, SIN3A, RAPH1, RALGAPB, PDK3, NCOA1, GGA2, UTP3, ARHGAP35, WDFY3, MED1, TNKS2, NUP153, UBE2K, CCDC6, ADAR, OCRL, CREB3L2, CLOCK, PDS5A, KAT6A, FHIP2A, HIPK1,
PRKACA, NCKAP1, EMSY, UBR3, EFCAB14, BTRC, SAP30L, MAP2, GTF2A1, MEF2A, ZMYND11, ATMIN, AGFG1, PHF8, MED13, R3HDM1, SEPTIN3, API5, NF1, BPNT2, ZNF280B, YTHDF3, MYO5A, TOP2B, ZNF507,
NRDC, ZFP3, GABRB3, ATG2B, PBX3, RPS6KA3, RAP1A, CAPN7, UBQLN1, KCND3, GNB1, TEAD1, MAPK1, TAB3, FBXW11, UBE4B, KIF13A, GPRASP3, MED13L, TTC13, ZHX3, SMARCA2, ZFP28, ZNF275, LIG4,
PEG10, TNKS, PPP3CB, TARDBP, FBXO30, TOX, USP32, GCH1, ZFR, NCOA3, NMNAT2, DCAF1, ZBTB33, ARNT, SAMTOR, NDST2, ARFGEF1, EXOC2, GNAO1, GPR75, EIF4E3, SCAF8, KPNA1, USP9X, CNOT1,
MTM1, RB1, STAM2, ZNF41, TGOLN2, SPAST, TBL1X, TMED8, ANKRD18EP, CAPRIN1, FOXJ2, RNF111, JAK1, BCL9, WASHC5, RAB11FIP2, RAB7A, SAP130, DNAJC6, G3BP2, NR3C2, MAP3K2, CCSER2, PRR14L, ST8SIA3,
TMEM178B, ILRUN, SLC25A44, MID2, GNA13, MFSD6, LONRF2, PRUNE1, PTP4A1, WASL, GATAD2B, RYBP, ELL2, UBE2J1, FOXO1, VAPB, BMPR2, EIF4G3, USP25, TMEM170B, KIAA0319, RFX7, SLC7A2, ZFP91, FRS2,
PHF2, RPRD2, FAM91A1, SPIRE1, ZFP1, APC, VEZF1, TPP1, USP12, CEP120, ZNF510, TRAPPC10, PDCD6IP, DIP2B, NAV1, SHISA7, HNRNPH3, NALF2, ATF2, KIF5A, RAD21, USP24, ZXDB, C5orf24, TSLIG3B,
XPR1, PAFAH1B1, SYN1, EPB41L3, MTNAP1, PCDHA8, PIK3CA, PDZD8, SCRN1, TASOR, PCDHB6, SEC63, ATP2A2, PPP4R4, ZNF664, ZKSCAN2, NUS1, ANKRD17, ZNF654, FBXO11, SSX2IP, SOS2, IQGAP1, SIK2, ATP9A,
MANEA, ZKSCAN8, OSBP, XPO4, ATRN, SLC23A2, XPO7, TMEM255A, STAG1, SNX25, SENP1, HUWE1, TTBK2, PRDM4, ATE1, SPIN1, ARMCX4, LRRC4, SPMIP4, PROSER1, PRKD3, TRAPPC11, UBE2Q1, CREB1, CTD-2010I16.1,
FOXN3, KIF1B, CTR9, CDK5R2, BACE1, PGR, DCLRE1A, MTMR7, DYNLL2, PPTC7, KIAA1958, JAZF1, PRLR, NBR1, EPC2, RGP1, ZNF317, KCTD3, RP11-266L9.3, ZNF81, VIRMA, SMCR8, PDE3B, UNC13A, VPS54

Transcription factor: ZNF318 (zinc finger protein 318)
